Organism: Homo sapiens
Source: Harmonizome dataset PFOCR Pathway Figure Associations 2024
Set type: pathway
Association: protein-pathway associations extracted from figures in published literature
Measurement: association by literature curation

Genes (8):
BAX, E2F1, ID4, MDM2, MYC, PIN1, PLK2, PML

Gene set: PMC3035360__F1
Synthetic view of the p53 pathway (Pathway Figure Optical Character Recognition, )
Study: PMC3035360
Link: https://pfocr.wikipathways.org/figures/PMC3035360__F1.html
